Organism: Xenopus tropicalis
Source: Gene Ontology annotations
Aspect: molecular function
Evidence codes: IBA biological aspect of ancestor

Genes annotated directly (1):
- psmc3ip (PSMC3 interacting protein): enables, IBA

GO term: recombinase activator activity
Binds to and increases the activity of a recombinase.
Identifier: GO:0120230
Parent terms: is a enzyme activator activity
